Organism: Homo sapiens
Source: Harmonizome dataset TargetScan Predicted Conserved microRNA Targets
Set type: microRNA
Association: target gene-microRNA associations predicted using conserved miRNA seed sequences
Measurement: association by computational motif search

Genes (517):
GGNBP2, SYT11, BACH2, EIF4G2, SCN1A, MS4A13, CBX4, PPHLN1, NELL2, PDE6C, ERAS, BHLHE41, CFAP97, GRP, SP3, XRCC4, FLT1, ATXN7, ZBTB5, RPS6KB1, DLC1, SHMT1, DSN1, DEMA1, PRKCE,
RFX7, CXorf38, EDIL3, GRIK2, KIAA0753, MACO1, USP47, TP53I11, SLC25A3, CNKSR2, GEM, CASP7, MARK3, CAMK4, FAM43A, CHODL, ZNF81, CDKN1C, ATP1B1, EIF5, CPSF6, MEIS1, AGO3, ASH1L, OSBPL9,
MEAF6, KDELR2, PRDM1, PCMTD2, MLLT11, FERMT1, AGFG1, TRIM63, TSPYL4, CNTNAP3, PLXNC1, CNTNAP3B, RAB12, HOMER1, PJA2, LHX8, E2F7, NDFIP1, STAT5B, PAX6, DLL1, SGMS1, TRMT9B, ANO4, CSTF2T,
CCNT2, PCBP2, ATRN, RUNX1, DUSP14, KCNJ3, FOXJ2, CTNNA2, LIMS1, ADAMTS17, PLXDC1, LEF1, LPGAT1, WWC3, KRABD4, CERK, SNX27, ZPLD1, MED13L, NIPAL3, COG5, UNC13C, ANK2, NR2C2, UNC13A,
EEF1AKMT2, ADAM17, TADA3, PAPSS2, BRD4, FOXK2, PARP16, ARHGEF3, ZSWIM6, XPO4, MTDH, DTL, SGSM1, SACM1L, SEMA6D, UNKL, RAPH1, DAZL, TIA1, NWD2, UBE3A, PNN, SLC5A3, ASCL1, NEUROD1,
ESRRG, SLITRK2, JADE1, UBN2, EMILIN2, GSK3B, BCL11A, OLFML2B, SLITRK4, CNOT6L, AKAP1, SLC6A6, MDGA2, EIF2A, DYRK1A, MOB1B, ST8SIA1, BMP4, ZNF710, RGMB, COX11, GDF6, MTUS2, SCOC, MEF2A,
DSCAM, GDNF, ZC3H4, CNBP, SCN3A, DDX19A, RAB21, DIP2C, XRN1, CHD9, WDR26, ADRA1D, CAMSAP1, CCDC71L, CUL5, SREK1, CCDC142, CCDC6, TLCD4, RBMS3, KLHL5, BICD2, SLC36A1, OAZ1, CBX6,
NEXMIF, VPS36, PABPC1, ELAVL4, SP4, CS, PPFIA2, ZFY, SNTB2, KATNIP, DNAJA3, RBPMS2, BARHL1, BAGE3, BAGE2, REV3L, PCDH19, UBR1, FAN1, ACTN1, FNDC5, ATP8B2, ISM1, ETS1, ANGPT2,
NR3C2, MAP2, UNK, MAP3K2, NUGGC, TAB3, RARG, SOST, TBXT, PNPLA4, SLBP, AHDC1, DSE, CALM1, MRPL35, GUCD1, ELK4, SLC25A25, ZIC1, ARL5A, PLEKHA8, USP25, SOCS2, PRICKLE1, TXNDC15,
SIPA1L3, MAP3K3, COMMD7, CDC42EP3, HOXC13, UBR7, SUN2, FRMD4A, LRRN1, FAXC, SALL4, KLF13, SGCD, ZNF106, DAB2IP, SECISBP2L, NFIB, TENT4B, SIRPA, ADAM19, BAGE5, SPRY1, BAGE4, KCNH7, TUB,
FRAT2, PCDH17, ME1, BRF2, MAP3K13, KCNB1, FOXO1, CACNA1B, CAPN14, DYNLT4, FBXW7, GABBR2, PHF20, KRI1, APC, CAMK2A, DLX2, SYT7, WAC, WWP1, ARID1A, HOOK3, HMGB1, ATP6V1C1, GFRA2,
GRIP2, OLIG3, PKHD1, CELF1, MIP, PMEPA1, MIMS2, AGPAT5, OXSR1, YIPF1, TMEM255A, GPM6A, TLCD3A, ARPP19, ADCY5, ARHGAP5, RERE, UBE2A, FLRT3, TRAPPC8, PHF14, MINAR1, TMEM33, CCDC140, GNA12,
OLIG2, VCP, BCLAF3, ABCA1, CAMTA1, DCBLD2, AEBP2, SLC6A15, GABRB2, SIX3, MED26, TRAF3, PDE4D, HOXC10, TAOK1, CLIP4, HNRNPA3, UBA6, SEC14L1, TLL2, ARHGAP28, WDFY3, ACVR2B, LUC7L3, COPS2,
CREBZF, FAM168B, MAN1A1, ING3, ASB8, FOXO3, U2SURP, ABAT, ATP11C, NFAT5, ARMC8, RAB2A, NR4A2, FYTTD1, TANGO6, SMIM13, SELE, ZFTA, PDS5A, ZNF641, PAN2, NLGN4X, PTBP1, CNIH1, METTL9,
HOXC11, PTER, CTBP2, GRM4, SCAI, SCMH1, LNPEP, BNC2, RORA, NCBP2, JAG1, OTULIN, ZBTB46, STEAP4, CALM2, ZNF385C, ITSN1, RPP14, GRB2, GAPT, AUTS2, SOX6, FAM120A, PADI2, ABR,
RPP30, FGF12, RIMS2, SGMS2, TRHDE, RCOR1, MED12L, CSMD1, C3orf70, CISD3, HAP1, PEG10, ARNT, POU2F1, MTF1, UBFD1, WAPL, BACH1, EPHA8, AGPAT3, MBNL1, TET1, ACP7, DCX, ZNF853,
FIGN, ANK3, IFFO2, CAB39, MOSMO, KCMF1, SRSF7, ETS2, RAB22A, ACVR1C, TNPO1, BRWD3, PARVA, HIPK1, XKR6, SMCHD1, CLDN11, DAZ1, DAZ2, DAZ3, PAX2, DAZ4, ZFHX4, C2orf69, BTBD9,
OSBPL6, IL6ST, SPECC1L, PCDHA8, PCDHA5, PCDHA4, PCDHA7, PCDHA12, AKAP5, PCDHA13, RAB43, PCDHA3, PCDHA1, PCDHAC1, PCDHAC2, PCDHA2, PCDHA11, PCDHA10, PCDHA9, CASK, MAF, PCDHA6, TMEM121B, ANKRD12, BEND4,
DCLK1, SP8, WNT5A, CD93, PTP4A1, NMT2, SMAD2, ST8SIA3, IGF1R, FOXN3, TFRC, SIKE1, ARK2C, BCL11B, GPATCH8, RSBN1, ATP2B4, SAP30L, SKI, FHIP2B, CACNA1C, ZFX, DLGAP2, SSH2, DSEL,
UBE2W, XIAP, ADRA2B, TBL1XR1, EPB41L1, SLC4A7, PPP1CB, PITPNA, BCL7A, USP46, ISY1-RAB43, EFNB2, QKI, HIC2, MYO5A, CACNG2, FNDC3B, CCSER2, VAPA, ATP2B2, ZNF516, CADM2, BPNT2, DSTYK, SAMD12,
LSM8, IGF1, RIMS3, CLCN4, ITPRIPL2, INO80D, IRAG1, ANTXR2, CACNA1E, CDHR3, FBXW2, KIAA1549L, LPP, AGO1, LARP4B, KPNA1, ELFN2

Gene set: hsa-miR-557
microRNA 557. microRNAs (miRNAs) are short (20-24 nt) non-coding RNAs that are involved in post-transcriptional regulation of gene expression in multicellular organisms by affecting both the stability and translation of mRNAs. miRNAs are transcribed by RNA polymerase II as part of capped and polyadenylated primary transcripts (pri-miRNAs) that can be either protein-coding or non-coding. The primary transcript is cleaved by the Drosha ribonuclease III enzyme to produce an approximately 70-nt stem-loop precursor miRNA (pre-miRNA), which is further cleaved by the cytoplasmic Dicer ribonuclease to generate the mature miRNA and antisense miRNA star (miRNA*) products. The mature miRNA is incorporated into a RNA-induced silencing complex (RISC), which recognizes target mRNAs through imperfect base pairing with the miRNA and most commonly results in translational inhibition or destabilization of the target mRNA. The RefSeq represents the predicted microRNA stem-loop. [provided by RefSeq, Sep 2009] (NCBI Entrez Gene Database, 693142)
Link: http://www.targetscan.org/cgi-bin/targetscan/vert_70/targetscan.cgi?mirg=hsa-miR-557
